# AMINOGLYCOSIDE ANTIBIOTIC

Organism: Homo sapiens
Source: Harmonizome dataset DGIdb Drug Targets 2026
Set type: drug
Association: protein-drug associations by data aggregation and curation
Measurement: association by data aggregation

Genes (9):
STIM2, TPM3, HEXB, GDNF, CDKN1B, NTF3, TG, PTH, CASR

Link: https://dgidb.org/results?searchType=drug&searchTerms=AMINOGLYCOSIDE ANTIBIOTIC
